Organism: Homo sapiens
Source: Enrichr library lncHUB lncRNA Co-Expression
Set type: genes whose expression correlates most with the named gene across public RNA-seq samples
Resource: https://amp.pharm.mssm.edu/lnchub/

Genes (100):
ADGRA1, AKAIN1, AMER3, APLP1, BEGAIN, BEX1, BSCL2, CACNA2D3, CAMK2B, CDH22, CDK5R2, CELF3, CELF4, CELF6, CHGA, CHGB, CHRNA3, CPLX2, CYB561, DBH, DDC, DGKK, DMRTC1, DMRTC1B, DRD2,
DUSP26, EML5, FAIM2, FAM162B, FAM163A, FAM163B, FEV, GALR1, GCH1, HAND2, HCN4, HNRNPUL2-BSCL2, HTATSF1, INA, INSM1, JAKMIP1, JPH4, KCNG4, KCNH5, LIN7B, MAB21L1, MAP6, MAPRE3, MARCHF11, MARCHF4,
MDGA1, MRAP2, NEUROD4, NT5DC2, OTP, PAK3, PCBP3, PCSK1N, PHOX2A, PHOX2B, PLCD4, PRCD, PRLHR, PTPRN, PTPRN2, RAB3C, RALYL, RET, RFX6, RIMBP2, RIPPLY2, RUNDC3A, SCG2, SCG5, SEZ6L2,
SHF, SLC29A4, SLC35D3, SLC6A2, ST8SIA3, STMN2, SYP, SYT4, SYT5, TAFA3, TAGLN3, TERF2IP, TH, TLX2, TMEM179, TMEM63C, TMIE, TMOD1, TSTD2, TTC8, TUB, UNC5A, UNC80, VWA5B2, ZNF540

Gene set: LINC02833
